Term: developmental and epileptic encephalopathy 14
Species: Homo sapiens
Database: DISEASES (Jensen lab), knowledge channel; confidence from 1 to 5
Description: A developmental and epileptic encephalopathy characterized by refractory focal seizures developing by 6 months of age and arrest of psychomotor development that has material basis in heterozygous mutation in the KCNT1 gene on chromosome 9q34.
Identifier: DOID:0080439
Synonyms: DEE14; early infantile epileptic encephalopathy 14; EIEE14; malignant migrating partial seizures of infancy; MMPSI
Parent terms: is a early infantile epileptic encephalopathy; is a autosomal dominant disease; is a developmental and epileptic encephalopathy

Genes annotated directly: confidence 5, MedlinePlus (25):
AIMP1, ALG3, ATP1A3, BRAT1, CDKL5, CHD2, GABRA1, GABRB1, GABRB3, HCN1, ITPA, KARS1, KCNQ2, KCNT1, PIGA, PLCB1, QARS1, SCN1A, SCN2A, SCN8A, SLC12A5, SLC25A22, SMC1A, TBC1D24, WWOX
